ETV3 (ETS variant transcription factor 3)
Homo sapiens, ChEA3 tissue library, lung

Content: genes co-expressed with the factor in samples of this tissue

Co-expressed genes (300):
ADRB1 AC004386.4 TBR1 ADAMTS18 FOXB1 FAM110D IFNL3P1 SLITRK2 CRB1 AICDA POM121L9P RP11-350G24.2 CTD-2062F14.2 RP11-329N22.2 ARK2C AC008686.1 OR8B5P RP5-928E24.4 OPRK1 NOVA1 RIPPLY3 CELF5 STAR RASA4B MICA
RP1-296G17.3 GRIA4 GCM1 GAN HS3ST3B1 BCL10 MSX1 KLF15 RPS6P21 ERLIN2 IL1RAPL1 TMPRSS11B MIR9-1HG ATP8A2 RPS2P45 LILRA5 KB-1980E6.2 DNAJB5P1 ADPRHL1 MAPKBP1 RP11-638L3.4 NTNG2 PSD4 SYCP3 ZNF688
IBA57 PPIAL4G SLC25A48 ALG14 RBBP8P1 ANKRD34A AFMID GDF7 RP11-628J14.1 ABC7-42418200C9.1 DSTNP1 EMCN BLTP3A CCL16 ZNF284 AC092638.2 RND2 HINT3 AC083899.1 FIS1 SGPL1 ZNF66 TEDDM1 CCNDBP1 FOXI2
FKBP9P1 RP11-350E12.5 FAM76A RPS3AP46 LMOD2 SLC5A5 SIAE PAK5 CDKL1 SYT12 KDM3B CSF2RA ZNF3 UBE3D AFF2 STRN3 UCN3 AC004019.10 KCNMB4 MOBP GNPTAB OR7E148P MAFA EBF1 ARIH1
AQR TMEM41A STS NIFKP4 OSTM1 TTI2 SFI1 AC002429.5 LMO3 YEATS2 ZNF285 ADCYAP1R1 TEX2 ZNF492 RPL6P21 AC074141.3 ASGR1 DCAKD RP11-333E13.4 BAG4 SENP2 TLCD2 PCBD2 CCDC170 ZFR2
EMX2 SRGAP2B CPEB1 MAPK9 NOVA2 RP5-964H19.2 FUT2 USP27X TCEANC EPHA3 SIX3 TMEM107 HNF1B ANKRD62 EPO STAT6 ZC3H4 PTCH2 CTC1 ZNF638 IRGC DMRTB1 TRMT9B GOLGA2P6 AC115115.4
MS4A2 DUTP4 RP11-51E20.1 IGKV3OR22-2 AC110754.3 CBX1P5 ZNF286B SLC25A5P9 RIN2 ARHGAP44 KLF8P1 NR4A3 FKRP MEP1AP4 OR4K5 CST8 RP11-558F24.2 AC140725.8 KYNUP3 MTND5P28 KRTAP4-16 RP11-959F10.5 BROX ZNF705D SERPINE3
SLC29A4P1 USF1 RP11-503N18.5 S1PR3 LMX1A PPIL6 RPL29P2 ACTG1P16 GPR35 LYPD4 GTF2IRD2 FANCD2 C5orf63 TCF7L1 CICP27 LCE1B SLC4A1 RP11-252A24.2 AC006987.6 CRIPT SCLY RP1-131F15.2 RP11-123C21.2 RTCA ST8SIA1
BOD1L2 XYLT2 CENPUP2 GAD2 RPL23AP22 RPLP0P2 POU5F1P5 LCNL1 TSPAN10 PEAK3 RREB1 DAW1 SLC26A4 RP11-527L4.9 PDLIM2 AC098614.2 PCDHGB6 GPLD1 CDH13 TAF1D TECTB AF165138.7 CHRD HS3ST4 SERAC1
RP1-62D2.4 AC013470.8 MON1B CELF4 PHLDB1 GXYLT2 ZNF414 WDR31 MSI1 MAS1 FAM197Y9 CH507-42P11.1 MATCAP2 CFAP251 ZNF781 HS3ST2 CDH4 PAX6 NDUFB1 LGI1 ICA1L KDM6B CDC5L SLC16A10 SPMIP5
LNX2 CCNC AMER3 ARGFXP1 MIDEAS RS1 RP11-156J23.1 KIF3B NXPH3 H4C11 FMR1 PXYLP1 ERBB4 H2AC7 SKIDA1 MARCKSL1P2 GJA1P1 PGPEP1 VPS50 SLC30A7 SHF SCUBE1 FOXP2 CTC-479C5.12 IQCN
TMEM41B H3C12 DDHD2 SATB2 MDGA2 MTHFD2P1 PRR9 C6orf132 H4C13 KLHL2 LHFPL3 DBP H2AC12 HAUS2 H2BC3 SPRR2E ACSF2 RP11-560O20.1 H4C1 NRBF2P4 SAMD12 PLXNA2 FAM180B ADPGK H4C2
